Set: Tuberculosis, Meningeal
Species: Homo sapiens
Database: Harmonizome dataset HuGE Navigator Gene-Phenotype Associations
Set type: phenotype
Association: gene-phenotype associations by automated GWAS curation
Measurement: genetic association by text-mining

Genes (7):
ANO9, CCL2, IFNG, PKP3, SIGIRR, TIRAP, TLR2
